# mesenchymal cell proliferation involved in lung development (GO:0060916)

Organism: Homo sapiens
Source: miEAA, GO Annotations indirect mature

microRNAs (15):
- hsa-miR-125b-5p
- hsa-miR-5585-3p
- hsa-miR-429
- hsa-miR-4635
- hsa-miR-1-3p
- hsa-miR-155-5p
- hsa-miR-19b-1-5p
- hsa-miR-183-5p
- hsa-miR-200b-3p
- hsa-miR-128-3p
- hsa-miR-4474-5p
- hsa-miR-186-5p
- hsa-miR-200c-3p
- hsa-miR-122-5p
- hsa-miR-3613-3p
